# Flattened metacarpal heads

Organism: Homo sapiens
Source: Human Phenotype Ontology gene annotations

Abnormally flat shape of the heads of the metacarpal bones.

Genes with this phenotype in their diseases (1):
- PRG4 (proteoglycan 4): camptodactyly-arthropathy-coxa vara-pericarditis syndrome (OMIM:208250)

Identifier: HP:0011909
Synonyms: Flattened head of long bone of hand
Parent terms: is a Abnormal metacarpal morphology
